LMX1A human tf ARCHS4 coexpression
Homo sapiens, Enrichr library ARCHS4 TFs Coexp

Set type: genes whose expression correlates most with the named gene across public RNA-seq samples
Resource: http://amp.pharm.mssm.edu/archs4

Genes (299):
AC005822.1, AC006026.1, AC009022.1, AC073310.4, AC108925.1, AC111200.2, AC136352.2, AC136612.1, AC136616.1, ACTP1, ADAM29, ADGRL3, AL354828.2, ALDH7A1, ALMS1P1, AMTN, ANKRD66, AP000304.12, APCDD1, ARHGAP19-SLIT1, ARK2C, ARL3, ARMC10, ARMC3, ARPIN,
ASPM, ATP5F1E, ATP5MJ, AUTS2, BEX3, BTBD7P1, C15orf40, CAMTA1, CAPSL, CASP12, CCDC167, CCDC177, CCDC181, CCDC191, CCDC27, CCNI, CDC20B, CDH2, CDHR4, CELF4, CENPF, CETN2, CETN3, CFAP144, CFAP276,
CFAP36, CFAP77, CHCHD3, CHRNA7, CIMAP3, CIMIP2A, CNTN6, COL28A1, COL4A6, COLEC12, COMMD6, COX6B2, COX6C, COXFA4, CTC-487M23.8, CTD-2192J16.24, CTD-2510F5.6, CYLC2, CYP51A1P2, DACH1, DAQB-143M3.10, DDC, DENND2C, DIPK2A, DMRTA2,
DNALI1, DPCD, DYNC1LI2, DYNC2LI1, DYNLRB2, DYNLT2B, ELAVL2, ELOB, EN1, EN2, EPCIP, EPHB2, FAM161A, FAM227A, FAM229B, FAT3, FGFR2, FJX1, FOXA2, FOXB1, FOXD4L4, FOXN4, FTLP10, FZD3, GABPB1,
GDF7, GEMIN6, GRM8, GTSE1, H3-3A, H4C3, HES1, HIPK2, HMGN1P2, HMGN2P4, HOATZ, HTR2C, ICA1L, ID4, IFT22, IFT56, IFTAP, IGDCC3, IL18BP, INSC, IQUB, IRX5, KCNK10, KIF6, KIF9,
KLF2P2, KNCN, KRT18P59, LGI1, LMO4, LMX1B, LRP8, LRRC52, MARCKSL1, MAS1, MED15P9, MEST, MGAT4C, MID1, MNS1, MRPL33, MT-ATP8, MTATP8P2, MTCO3P12, NBEAL1, NBPF25P, NBPF9, NCALD, NDC80, NDUFA3,
NECTIN3, NKD1, NPAS3, NPPC, NR2F1, NREP, OLFM3, OPHN1, ORC4, OTX1, OTX2, OXA1L, PACRG, PBX1, PCDHA4, PDCL, PET100, PFDN5, PIH1D2, PLA2G2C, PLEKHA5, PNKDP1, PPP1R42, PRR11, PSPN,
PTMA, PTPRO, RFX3, RFX4, RNFT2, RP1-99E18.2, RP11-10G12.2, RP11-1348G14.1, RP11-153I24.5, RP11-164H5.1, RP11-209M4.1, RP11-21G15.1, RP11-298C3.2, RP11-331F4.1, RP11-331G2.6, RP11-382D8.5, RP11-382J24.2, RP11-39C10.1, RP11-411B6.6, RP11-454P7.1, RP11-551L14.4, RP11-618P17.4, RP11-700P18.1, RP11-989E6.13, RP4-613B23.5,
RP4-633I8.3, RP5-874C20.8, RPL30, RPL31, RPL34, RPL35A, RPL37, RPL37A, RPL41, RPL9, RPS14, RPS27, RSF1, RSPO2, RSRC2, RUMY2, SDK2, SEM1, SHCBP1L, SHH, SIAH3, SKIDA1, SLC13A4, SLC35E3, SLC44A5,
SLC51A, SLC9A4, SLIT2, SLITRK4, SMIM18, SMIM26, SNURF, SOBP, SOX21, SOX9, SPA17, SPACA6, SPACA9, SPC25, SPDYE14, SPIN4, SPTLC1P1, SRGAP3, SRP14, SSH1, SSMEM1, STMN2, STON1, SULT1C2, SUMO2,
TAF4, TENM4, THAP12P7, THRAP3P1, TIMM8B, TLK2P1, TMA7, TMEM108, TMEM132C, TMEM258, TMSB10, TMSB15A, TMSB15B, TMSB4XP4, TOP2A, TOX3, TPBG, TRIM36, TRPM3, TSLIG3C, TTLL5, U2AF1, UBE2D3P1, UBL5, UPF3AP1,
VANGL2, WDR54, WDR90, WLS, WNT1, WNT10B, WNT2B, WNT3A, XXBAC-BCX105D18.9, YPEL1, ZC2HC1A, ZFHX4, ZKSCAN3, ZNF445, ZNF490, ZNF503, ZNF506, ZNF521, ZNF765, ZNF793, ZNF90P3, ZNHIT3, ZNRF3, ZSCAN18
